# ZNF559 (zinc finger protein 559)

Organism: Homo sapiens
Source: ChEA3 tissue library, fibroblast
Content: genes co-expressed with the factor in samples of this tissue

Co-expressed genes (300):
SLC39A9, MOB1A, CEACAM22P, PNPO, CAPZA1, TOR1AIP2, TRA2A, SAR1A, MAPK1IP1L, CSNK1A1, ZNG1A, MDS2, HNRNPH1, SLC60A2, SEC22B, NOS2P3, PTPN7, CTB-134H23.3, SKP1, RASSF6, ARHGAP15, KCNC2, AL365202.1, STXBP3, GGT6,
TCAM1P, SFTPB, SEC14L4, SLC30A2, DCUN1D1, FOXL2NB, RAP2B, PRSS40A, AC156455.2, IYD, PPP1CB, PRR19, CFAP107, TMEM105, SPCS2P4, FRG1HP, PIP4K2A, LDHAL6CP, TMEM33, CNEP1R1, ARID5B, SRFBP1, RP11-307A17.2, SLFN12L, LYL1,
FABP2, MIDEAS, RP11-611O2.3, COPS5, NDUFV2P1, SAR1B, SAT1, RAET1K, AC079834.1, PDE6A, SSR1, STRN3, CFAP97D1, CHP1, FAM133B, RP11-362F19.2, APOC1P1, PDXDC2P, MAGEB10, AP002962.1, TMEM52B, BMS1P8, PSME2P2, RP11-159D12.5, METTL5,
MRPL42, SLC22A11, LSM12, AKR1D1, GCC2, CABP4, ANKRD36, FAM204A, WTAP, C4BPB, HIBCH, CH17-472G23.2, RP11-466F5.6, RP5-1000K24.2, CACUL1, PRDX3, DNAAF1, TRPM6, LGALS17A, DEMA1, TBL1XR1, NAA20, EIF2S3, AK6, GTF3C6,
NR1I3, DGKB, C17orf75, MGST1, ACSM2A, N4BP2L2, TEX35, HSCB, C1orf56, C6orf62, SDHD, C2orf81, ETNK1, COPS4, RP11-9D8.1, TCF23, HYAL4, FTLP2, RP11-572P18.1, ARHGDIG, FUT6, ANXA13, CTTN, NYAP2, TFPI,
SNX24, IFT81, GLTP, SUGT1, TXNL1, UTP11, NAMPTP1, PLA2G2D, ZNF345, CFAP69, PINLYP, TIMM17A, TGM5, TLK1, TRIQK, SPCS1, GTSF1, OSTC, ZNF451, AGXT, MRPS10, ZC3H11B, IKZF3, NUP42, TASL,
CD44, DMBT1L1, SYPL1, TRAPPC3L, TSPYL1, RP11-484L7.2, TMEM263, UBE2G1, EIF4E, GLRX, MTRES1, RP1L1, CCL22, CYP46A1, WASHC3, NLRP12, CLEC4C, RAP2C, GRM7, RP11-64K7.1, PSMD12, AC008565.1, SNRPEP2, YWHAQP5, MZB1,
RP11-583F2.1, SDCBP, TPH2, MKRN9P, CMC1, CD163, HSP90AA6P, MTERF1, TBK1, SH2D6, EVI5, PON2, NUDT19, COMMD8, PAFAH1B2, TMEM126A, TMEM239, DNAJC3, UFSP2, C6orf163, FNIP1, RWDD2B, RO60, HERC2P4, MEFV,
CTD-2568A17.1, CFAP221, LCLAT1, KCNE1, CDH17, MTPAP, MORF4L2, LGALS4, CCDC43, TRIM5, FAM153B, RP11-288E14.2, FTLP14, SPMIP11, GYG2P1, RP11-16E23.4, LARP1B, ZFX, COL28A1, IAH1, ANKRD45, MIOX, MIER1, PRRG4, CYP2B7P,
MORF4L1, RP11-85G20.2, VAV1, TBC1D27P, TNFSF14, RP11-247I13.3, ZMYM5, CTC-281F24.3, PSMA3, SLC14A2, CLEC4M, PUS7L, SEPTIN7, PIGB, MITD1, TMEM35B, CFP, HAMP, LILRA6, IFT20, NDUFAF7, PHACTR2, SIDT1, TMEM209, CTD-2301A4.3,
ADGRG2, SLC34A2, RP11-500M8.7, SLIRP-OT1, PTEN, SPATA6L, PRORY, RP11-624J6.2, DPYSL2, CR1, CALM2, SYCP1, COX11, SSX2IP, DOCK5, CTB-20D2.1, LILRB1, PDZD11, NDUFB3, VSIG1, SENP7, DCAF4, TAPBP, POTEG, CRYZL1,
COX16, CTD-2311M21.2, RFTN1P1, MAT2B, ANKLE1, HRH4, ATP1A4, FTL, LIN7C, FGD5P1, MCTS1, GVQW1, RP11-111F16.2, DCAF13, SDHAF4, PMS2P1, SEC14L6, RP11-234B24.6, AC007325.1, TPT1P7, CD37, INGX, LYPLAL1, BLID, CELA2A
